Pathway: Remifentanil Action Pathway
Species: Homo sapiens
Database: PathWhiz, Enrichment Map gene sets
Identifier: PW000422

Genes (30):
ATP1B4 ADRA1A ATP1A1 SLC6A3 ATP1A3 OPRM1 ATP1B3 CACNA2D2 PCSK2 SLC6A4 CHRNB2 POMC ATP1A2 KCND2 GRIN2A CACNB1 SLC6A2 GRIN3A ATP1B1 KCNIP2 ATP1A4 HTR1A FXYD2 CHRNA4 ATP1B2
CACNA1A DRD1 GRIN1 SCN1B SCN10A
